GO Molecular Function Annotations 2015
Organism: Homo sapiens
Source: Harmonizome

PFKFB1, PFKFB2, PFKFB3, PFKFB4, TIGAR (fructose-2,6-bisphosphate 2-phosphatase activity; Catalysis of the reaction: D-fructose 2,6-bisphosphate + H2O = D-fructose-6-phosphate + phosphate. (Gene Ontology, GO_0004331))
NUDT18 (8-oxo-gdp phosphatase activity; Catalysis of the reaction 8-oxo-GDP + H2O = 8-oxo-GMP + phosphate. (Gene Ontology, GO_0044716))
ABCB1, ABCB4, ABCG2 (xenobiotic-transporting atpase activity; Catalysis of the reaction: ATP + H2O + xenobiotic(in) = ADP + phosphate + xenobiotic(out). (Gene Ontology, GO_0008559))
LRRK2 (peroxidase inhibitor activity; Interacts with, and stops, prevents or reduces the activity of a peroxidase. (Gene Ontology, GO_0036479))
SLC25A17, SLC25A42 (amp transmembrane transporter activity; Catalysis of the transfer of AMP, adenosine monophosphate, from one side of a membrane to the other. (Gene Ontology, GO_0080122))
IMPA1, PDXK (lithium ion binding; Interacting selectively and non-covalently with lithium ions (Li+). (Gene Ontology, GO_0031403))
CCL3, CCL5, CNIH4, JAK1, STAT1, STAT3 (ccr5 chemokine receptor binding; Interacting selectively and non-covalently with a CCR5 chemokine receptor. (Gene Ontology, GO_0031730))
SLC13A3 (high-affinity sodium:dicarboxylate symporter activity; Catalysis of the transfer of a solute or solutes from one side of a membrane to the other according to the reaction: dicarboxylate(out) + Na+(out) = dicarboxylate(in) + Na+(in). In high-affinity transport the transporter is able to bind the solute even if it is only present at very low concentrations. (Gene Ontology, GO_0015362))
FXN (iron chaperone activity; Assists in the delivery of iron ions to target proteins or compartments. (Gene Ontology, GO_0034986))
ABCG1 (sterol-transporting atpase activity; Catalysis of the transfer of a solute or solutes from one side of a membrane to the other according to the reaction: ATP + H2O + sterol(in) = ADP + phosphate + sterol(out). (Gene Ontology, GO_0034041))
BPGM, PGAM1, PGAM2, PGAM4 (bisphosphoglycerate 2-phosphatase activity; Catalysis of the reaction: 2,3-bisphospho-D-glycerate + H(2)O = 3-phospho-D-glycerate + phosphate. (Gene Ontology, GO_0004083))
EPHX2, INPP5K, PLPPR4, PLPP3 (lipid phosphatase activity; Catalysis of the reaction: a phospholipid + H2O = a lipid + phosphate. (Gene Ontology, GO_0042577))
CLP1, N4BP2, PNKP (polydeoxyribonucleotide kinase activity; Catalysis of the reaction: NTP + 5'-dephospho-DNA = NDP + 5'-phospho-DNA. (Gene Ontology, GO_0051733))
SLC25A17 (nad transporter activity; Enables the directed movement of nicotinamide adenine dinucleotide into, out of or within a cell, or between cells; transport may be of either the oxidized form, NAD, or the reduced form, NADH. (Gene Ontology, GO_0051724))
PARK7 (glyoxalase iii activity; Catalysis of the reaction: methylglyoxal + H2O = D-lactate. (Gene Ontology, GO_0019172))
MYL3, MYL4 (myosin ii heavy chain binding; Interacting selectively and non-covalently with a heavy chain of a myosin II complex. (Gene Ontology, GO_0032038))
AHCY, AHCYL1, AHCYL2 (adenosylhomocysteinase activity; Catalysis of the reaction: S-adenosyl-L-homocysteine + H2O = adenosine + L-homocysteine. (Gene Ontology, GO_0004013))
SLC4A11 (borate transmembrane transporter activity; Catalysis of the transport of borate across a membrane against the concentration gradient. (Gene Ontology, GO_0046715))
ELOVL1, ELOVL2, ELOVL5 (fatty acid elongase activity; Catalysis of the reaction: fatty acid (C-16 or longer) + 2-C = fatty acid (C-16 or longer + 2-C). (Gene Ontology, GO_0009922))
IVD (isovaleryl-coa dehydrogenase activity; Catalysis of the reaction: 3-methylbutanoyl-CoA + ETF = 3-methylbut-2-enoyl-CoA + reduced ETF. (Gene Ontology, GO_0008470))
VIL1 (lysophosphatidic acid binding; Interacting selectively and non-covalently with lysophosphatidic acid (LPA), a phospholipid derivative that acts as a potent mitogen due to its activation of high-affinity G-protein-coupled receptors. (Gene Ontology, GO_0035727))
ABCA12, APOA1, CDC42, NR1H2 (apolipoprotein a-i receptor binding; Interacting selectively and non-covalently with an apolipoprotein A-I receptor. (Gene Ontology, GO_0034191))
EBP, HSD3B1, HSD3B2 (steroid delta-isomerase activity; Catalysis of the reaction: a 3-oxo-delta(5)-steroid = a 3-oxo-delta(4)-steroid. (Gene Ontology, GO_0004769))
AZIN2, OAZ3 (polyamine transmembrane transporter activity; Catalysis of the transfer of polyamines, organic compounds containing two or more amino groups, from one side of the membrane to the other. (Gene Ontology, GO_0015203))
ATP7A, ATP7B (copper-transporting atpase activity; Catalysis of the transfer of a solute or solutes from one side of a membrane to the other according to the reaction: ATP + H2O + Cu2+ = ADP + phosphate + Cu2+, directly driving the transport of the copper ions across a membrane. (Gene Ontology, GO_0043682))
KCNK4 (temperature-gated ion channel activity; Catalysis of the transmembrane transfer of an ion by a channel that opens in response to a temperature stimulus (e.g. exposure to a temperature range different than the optimal temperature for that organism). (Gene Ontology, GO_0097603))
SLC25A17 (fmn transmembrane transporter activity; Enables the directed movement of flavine mononucleotide (FMN) into, out of or within a cell, or between cells. (Gene Ontology, GO_0044610))
MAPK10, MAPK8, MAPK9 (sap kinase activity; Catalysis of the phosphorylation of proteins. A family of protein kinases that perform a crucial step in relaying signals from the plasma membrane to the nucleus. Strongly activated by stress signals such as heat or osmotic shock, DNA-damaging agents, inhibitors of protein synthesis and pro-inflammatory cytokines. (Gene Ontology, GO_0016909))
AZIN1, AZIN2, PRLR (ornithine decarboxylase activator activity; Upregulation of the activity of the enzyme ornithine decarboxylase. (Gene Ontology, GO_0042978))
CD4, CD74, KRT17, LAG3, MARCHF8 (mhc class ii protein binding; Interacting selectively and non-covalently with major histocompatibility complex class II molecules; a set of molecules displayed on cell surfaces that are responsible for lymphocyte recognition and antigen presentation. (Gene Ontology, GO_0042289))
